# mitotic DNA replication preinitiation complex assembly

Organism: Mus musculus
Source: Gene Ontology annotations
Aspect: biological process
Evidence codes: IBA biological aspect of ancestor

Any DNA replication preinitiation complex assembly that is involved in mitotic cell cycle.

Genes annotated directly (1):
- Cdc45 (cell division cycle 45): involved in, IBA

Identifier: GO:1902977
Synonyms: DNA replication preinitiation complex formation involved in mitotic cell cycle; pre-IC complex assembly involved in mitotic cell cycle
Parent terms: is a DNA replication preinitiation complex assembly; is a mitotic cell cycle process; part of mitotic DNA replication
